Epithelial cell, Lung, Lung Cancer
Mus musculus, CellMarker 2.0

Cell Ontology: CL:0000066
Papers: Picturing of the Lung Tumor Cellular Composition by Multispectral Flow Cytometry. Frontiers in immunology 2022 (PMID 35145525)
Tissue: Lung
Condition: Lung Cancer

Marker genes (1):
- CD324: experiment (PMID 35145525)
